KEGG_MEDICUS_REFERENCE_GLUTAMATE_GRM_GNAQ_S_SIGNALING_PATHWAY
Homo sapiens, MSigDB 2026.2.Hs, KEGG MEDICUS pathways

Pathway Definition from KEGG: Glutamate -> GRM1/5 -> (GNAQ,GNAS) -> (PLCB,ADCY). Glutamate-GRM-GNAQ/S signaling pathway. Pathway ID: N01878. Pathway type: Reference. Pathway class: nt06544 Neuroactive ligand signaling.

Exact source: N01878

Members (17):
ADCY2, ADCY8, ADCY9, ADCY4, ADCY3, ADCY5, GNAQ, ADCY1, ADCY6, PLCB4, PLCB2, GRM5, PLCB3, PLCB1, GRM1, ADCY7, GNAS
